Gene list: Hepatitis B
Species: Homo sapiens
Database: Harmonizome dataset DisGeNET Gene-Disease Associations
Description: A viral infectious disease that results_in inflammation located_in liver, has_material_basis_in Hepatitis B virus, which is transmitted_by sexual contact, transmitted_by blood transfusions, and transmitted_by fomites like needles or syringes. The infection has_symptom fever, has_symptom fatigue, has_symptom loss of appetite, has_symptom nausea, has_symptom vomiting, has_symptom abdominal pain, has_symptom clay-colored bowel movements, has_symptom joint pain, and has_symptom jaundice. (Human Disease Ontology, DOID_2043)
Link: https://www.disgenet.org/browser/0/1/0/C0524909
Set type: disease
Association: gene-disease associations curated from genetic association studies
Measurement: genetic association by data aggregation from genome-wide association and other genetic association studies

Genes (1352):
ABCA4, ABCB1, ABCB4, ABCB6, ABCC4, ABCC6, ABCD1, ABL1, ABL2, ABO, ACACA, ACE, ACOD1, ACP3, ACP5, ACTB, ADA, ADAM17, ADAM9, ADAR, ADCYAP1, ADH1B, ADIPOQ, AFM, AFP,
AGMAT, AGO1, AGO2, AGRP, AGT, AHNAK, AHR, AHSA1, AICDA, AIM2, AIMP1, AIMP2, AIP, AKR1A1, AKR1B10, AKT1, ALB, ALDH1A1, ALDH2, ALDH3A2, ALK, ALOX5, AMBP, ANGPT2, ANGPTL2,
ANLN, ANPEP, ANXA1, ANXA13, ANXA2, ANXA5, AP1G1, AP1M1, APC, APCS, APOA1, APOA2, APOA5, APOB, APOBEC2, APOBEC3A, APOBEC3A_B, APOBEC3B, APOBEC3C, APOBEC3F, APOBEC3G, APOBEC3H, APOC3, APOC4, APOE,
APOM, APRT, AQP4, AQP5, AR, ARC, ARID2, ARR3, ARRB1, ARSA, ARTN, ASAP1, ASAP2, ASCC3, ASL, ASS1, ATF3, ATF6, ATG5, ATM, ATN1, ATOH8, ATP1B3, ATP6V1E1, ATP8A2,
ATRAID, ATXN2, ATXN7, AURKA, AXIN1, BAMBI, BATF, BCAP31, BCHE, BCKDHB, BCL2, BCL3, BCL6, BECN1, BEX2, BGLAP, BGN, BIRC5, BMI1, BRAP, BRD2, BRD4, BSG, BST2, BTD,
BTLA, BTNL2, C2, C3, C4BPA, C9, CA12, CACYBP, CADM2, CALCR, CALD1, CALR, CAP1, CAPN2, CARD14, CASP10, CASP3, CASP8, CASR, CASZ1, CAT, CAV1, CAVIN2, CBFB, CBLIF,
CBLL2, CCHCR1, CCK, CCL13, CCL14, CCL2, CCL22, CCL3L1, CCL4, CCL4L1, CCL4L2, CCL5, CCL8, CCN2, CCNA1, CCNA2, CCND1, CCND2, CCNE1, CCNE2, CCNG1, CCR5, CD14, CD163, CD19,
CD1D, CD209, CD24, CD244, CD247, CD274, CD276, CD28, CD34, CD40, CD44, CD58, CD59, CD69, CD80, CD82, CD86, CD9, CD99, CDA, CDC42, CDC6, CDCA5, CDH1, CDH17,
CDK1, CDK14, CDK2AP2, CDK4, CDK5R1, CDKN1A, CDKN1B, CDKN2A, CDKN2B, CDKN2C, CDO1, CDSN, CDX1, CEACAM1, CEACAM5, CEBPA, CENPA, CENPM, CFB, CFL1, CFLAR, CHAF1A, CHD1L, CHEK2, CHI3L1,
CHKA, CHP1, CHRNE, CHUK, CIDEB, CIDEC, CIITA, CISH, CLEC4C, CLEC7A, CLIP1, CLIP2, CLOCK, CLTC, CMPK1, CNR1, CNR2, CNTNAP2, COL22A1, COL3A1, COPS5, COX8A, CP, CPD, CPOX,
CPVL, CR1, CREB1, CREB3L3, CREB5, CREBBP, CRHBP, CRHR2, CRK, CRP, CRYZ, CSF2, CST3, CTAG1A, CTAG1B, CTHRC1, CTLA4, CTNNB1, CUL5, CXADR, CXCL10, CXCL13, CXCL14, CXCL6, CXCL8,
CXCL9, CXCR1, CXCR2, CXCR3, CXCR4, CXCR5, CYBB, CYP17A1, CYP1A1, CYP1A2, CYP21A2, CYP27B1, CYP2A6, CYP2B6, CYP2C19, CYP2E1, CYP2R1, CYP3A4, DCK, DCLK1, DCTN3, DCTN4, DCTN6, DDB1, DDB2,
DDR1, DDX3X, DDX5, DEFB4A, DEFB4B, DEPDC5, DES, DGAT2, DHX15, DHX9, DIO3, DKC1, DKK1, DLC1, DLL1, DLL3, DLL4, DMBT1, DNA2, DNAJB1, DNAJB4, DNALI1, DNASE1, DNLZ, DNM2,
DNMT1, DNMT3A, DNMT3B, DOCK11, DPT, DSTN, DTX1, DYNC1H1, DYNLL1, E2F1, EBI3, EBP, EEF1E1, EGF, EGFR, EGR2, EGR3, EHMT2, EIF1, EIF2AK2, EIF3A, EIF3B, EIF3H, EIF3J, EIF4B,
EIF4E, EIF4EBP1, EIF4G1, EIF4G2, EIF5, EIF6, ELANE, ELAVL1, ELAVL2, ELK1, ELK4, ENO1, ENOSF1, ENTPD1, EP400, EPAS1, EPCAM, EPHA1, EPHA2, EPHA3, EPHB2, EPHB6, EPHX1, ERBB2, ERBB3,
ERBB4, ERCC2, ERG, ERN1, ERVW-1, ESR1, ETS2, EXO1, EXOSC5, EXT1, EZH2, F11, F2, FABP1, FAH, FARP2, FAS, FASLG, FASN, FBL, FBXW7, FCER1A, FCGR3A, FCGR3B, FCN2,
FCRL1, FDX1, FEN1, FGF2, FGF21, FGF4, FGFR4, FGL2, FH, FHL1, FLNA, FLNB, FLT4, FN1, FOS, FOSB, FOSL1, FOXC1, FOXM1, FOXO4, FOXP1, FOXP2, FOXP3, FTL, FTO,
FURIN, FYB1, FZD7, G6PD, GABPA, GABRG3, GAL3ST1, GALNT10, GAPDH, GATA2, GATA3, GBA1, GC, GCA, GCHFR, GCKR, GDE1, GDF15, GEM, GEMIN4, GFAP, GFER, GFPT1, GGT1, GGTLC1,
GGTLC3, GHRL, GLB1, GLI1, GLUL, GNA12, GNLY, GOLM1, GOLPH3, GORASP1, GOSR1, GP1BA, GPATCH2, GPBAR1, GPC3, GPI, GPSM2, GPSM3, GPT, GPT2, GRAP2, GRB2, GRIN2A, GRN, GSK3B,
GSN, GSTK1, GSTM1, GSTM2, GSTM3, GSTO1, GSTP1, GSTT1, GTF2A1L, GTF2B, GTF2H1, GUSB, GYPA, GYPB, GYPE, GYS2, GZMB, H2AX, HACD1, HAMP, HAVCR2, HBB, HBE1, HBS1L, HDAC1,
HDAC10, HDAC11, HDAC2, HDAC3, HDAC9, HDGFL2, HFE, HGF, HIF1A, HINT1, HIVEP2, HK2, HLA-A, HLA-B, HLA-C, HLA-DMA, HLA-DOA, HLA-DOB, HLA-DPA1, HLA-DPB1, HLA-DQA1, HLA-DQA2, HLA-DQB1, HLA-DQB2, HLA-DQB3,
HLA-DRA, HLA-DRB1, HLA-E, HLA-F, HLA-G, HLF, HMGB1, HMMR, HMOX1, HNF1A, HNF4A, HOMER1, HOOK2, HOXA10, HOXA13, HOXD13, HP, HPGDS, HPN, HPSE, HPSE2, HRC, HS3ST3B1, HS6ST3, HSD17B8,
HSF4, HSP90AA1, HSP90B1, HSPA1B, HSPA1L, HSPA4, HSPA5, HSPA8, HSPD1, HSPG2, HTATIP2, IBSP, ICAM1, ICOS, IFI16, IFI27, IFIH1, IFIT1, IFITM3, IFNA1, IFNA13, IFNA2, IFNA5, IFNA6, IFNAR1,
IFNAR2, IFNB1, IFNG, IFNGR1, IFNGR2, IFNL1, IFNL2, IFNL3, IFNL4, IFNLR1, IGF1, IGF1R, IGF2, IGF2R, IGFBP1, IGFBP7, IKBKG, IL10, IL10RA, IL10RB, IL12A, IL12B, IL13, IL15, IL16,
IL17A, IL17D, IL17F, IL18, IL18R1, IL19, IL1A, IL1B, IL1R1, IL1RN, IL2, IL20, IL21, IL21R, IL22, IL23A, IL23R, IL27, IL2RA, IL32, IL33, IL33R, IL34, IL37, IL4,
IL4R, IL6, IL6R, IL6ST, IL7R, IL9, ING5, INPPL1, INS, INSR, INSRR, INTS10, IRF1, IRF3, ISG15, ISG20, ISYNA1, ITGA1, ITGA5, ITGA6, ITGAE, ITGAL, ITGAV, ITGAX, ITIH4,
ITK, ITPR3, IVL, JAG1, JAK1, JMJD6, JTB, JUN, JUNB, JUND, KAT2B, KAT5, KCNA5, KCTD12, KCTD9, KDM5B, KHDRBS1, KIDINS220, KIF1B, KIF2A, KIF4A, KIR2DL1, KIR2DL2, KIR2DL3, KIR2DS1,
KIR2DS2, KIR3DL1, KIR3DL2, KIR3DS1, KIT, KLF15, KLK10, KLK2, KLRB1, KLRC1, KLRC4, KLRC4-KLRK1, KLRD1, KLRG1, KLRK1, KMT2A, KMT2B, KMT2D, KRAS, KRT14, KRT18, KRT19, KRT20, KRT35, KRT8,
LAG3, LAMP1, LAMTOR1, LAMTOR2, LAMTOR5, LAPTM4B, LASP1, LCN2, LDLR, LEF1, LEP, LEPR, LGALS3, LGALS3BP, LGALS4, LGALS9, LGR5, LILRA4, LIN28A, LIN28B, LIPA, LMNA, LNPEP, LOC101929726, LOC102724197,
LOC105375355, LOX, LOXL2, LPA, LTA, LTB, LTBR, LTK, LY75, LY75-CD302, LY96, LYPD5, MAFG, MAFK, MAGEA3, MAML3, MANF, MAP1LC3B, MAP3K7, MAP4K4, MAP6, MAPK1, MAPK14, MAPK3, MAPK8,
MARCHF5, MARCHF8, MAT2A, MAVS, MBL2, MBOAT7, MBP, MCC, MCOLN1, MDM2, MECP2, MED25, MED9, MEPE, MET, MFAP1, MFN2, MFSD2A, MGAT3, MGMT, MIA2, MICA, MIF, MKI67, MLXIP,
MMP1, MMP14, MMP2, MMP3, MMP8, MMP9, MMRN1, MNAT1, MORN4, MOV10, MPI, MPPE1, MR1, MRC1, MRPL28, MRPS30, MS4A1, MSC, MSL2, MSR1, MSRA, MT-CO2, MT-CO3, MTA1, MTA2,
MTDH, MTHFR, MTOR, MTPAP, MTRR, MTSS1, MTTP, MUL1, MVK, MVP, MX1, MYC, MYCN, MYD88, MYDGF, MYLIP, MYOM2, NAMPT, NANS, NAT1, NAT2, NBAS, NBN, NCAM1, NCOA1,
NCOA3, NCR1, NDC80, NDRG1, NDRG2, NDRG3, NDUFB2, NEDD4, NFATC1, NFE2L2, NFKB1, NFKBIA, NLRP3, NME1, NMI, NNT, NOD2, NOS2, NOTCH1, NOTCH4, NPC1, NPM1, NPR2, NQO1, NR0B2,
NR1H4, NR1I2, NR1I3, NR2F1, NR3C1, NR4A1, NR5A2, NRF1, NRP1, NRSN1, NSG1, NUCB1, NUP62, NUP88, NXF1, NXT1, OAS1, OAS3, OCA2, OGG1, OPN1LW, OPN1SW, ORM1, P4HA2, PAEP,
PAG1, PAK1, PAK3, PAK4, PAPOLA, PAPSS1, PARP1, PCBP4, PCDH10, PCNA, PCOLCE, PCYT1A, PDAP1, PDCD1, PDCD1LG2, PDCD5, PDE4A, PDIA3, PDIK1L, PDLIM5, PEBP1, PELI1, PER2, PGF, PHB2,
PIGR, PIK3CA, PIK3CB, PIK3CD, PIK3CG, PIN1, PIN4, PINX1, PJA1, PLA2G2A, PLAAT4, PLAU, PLCE1, PLIN2, PLK1, PLPP1, PLSCR1, PML, PMS2, PNPLA3, PNRC1, POLDIP2, POLK, POLL, POLR1H,
POLR3G, POMC, PON1, POR, POTEF, POU2F1, POU5F1, PPARA, PPARG, PPARGC1A, PPARGC1B, PPIA, PPIP5K1, PPP1R13B, PPP1R13L, PPP1R1A, PPP2CA, PRDM1, PRDM6, PRDX1, PRDX2, PRF1, PRKAA1, PRKAA2, PRKAB1,
PRKAR1A, PRKCSH, PRKDC, PRKN, PRMT1, PRMT5, PRMT9, PRNP, PROM1, PROX1, PRSS21, PSAP, PSMA1, PSMA3, PSMA7, PSMB6, PSMB8, PSMD10, PSMD8, PSMD9, PSME3, PTCRA, PTEN, PTGES, PTGS2,
PTH, PTK2, PTK2B, PTN, PTP4A3, PTPA, PTPN12, PTPN22, PTPN3, PTPN6, PTPRC, PTPRH, PUF60, PYROXD2, RAB18, RAB22A, RAB33B, RAB5A, RAB5B, RAB7A, RAB7B, RAC1, RAD51, RAD52, RAF1,
RAG1, RAG2, RALBP1, RAP1A, RAPGEF5, RASSF1, RBFOX1, RBM24, RBM39, RBM45, RCOR3, RECQL4, REG1A, REG3A, RELA, RERE, RETN, RFX1, RGN, RHEB, RHOA, RIGI, RING1, RIOX2, RIPK1,
RNASE1, RNASE3, RNF187, RNF19A, ROBO3, RORA, RPP14, RPS15A, RPS19, RPS6KB1, RSAD2, RSF1, RTEL1, RUBCN, RUNX3, RXRA, RYR1, S100A12, S100A4, S100A6, S100A9, SAGE1, SALL1, SALL4, SAMD9L,
SAMHD1, SARNP, SATB1, SCARA5, SCLT1, SCT, SDC2, SEC14L2, SEC24D, SELE, SELENBP1, SEMA6A, SERPINA1, SERPINB3, SERPINB4, SERPINB6, SERPINC1, SERPIND1, SERPINE1, SERPINE2, SERPINH1, SESN2, SET, SETD1A, SETD2,
SETDB1, SF3B6, SFMBT2, SFRP1, SFRP2, SFRP5, SFTA2, SFXN1, SH2B3, SH2D1A, SH2D5, SHBG, SHMT2, SIAH1, SIGLEC1, SIGLEC9, SIRT1, SIRT2, SIRT3, SIRT7, SIX6, SKIC2, SKP2, SLA, SLC10A1,
SLC12A3, SLC12A9, SLC14A2, SLC17A5, SLC22A1, SLC25A1, SLC25A3, SLC26A3, SLC26A5, SLC28A1, SLC35A1, SLC35A2, SLC38A3, SLC38A6, SLC4A1, SLC5A5, SLC6A2, SLC6A8, SLCO6A1, SMAD3, SMAD4, SMARCA1, SMARCA5, SMARCC1, SMARCE1,
SMC5, SMOC1, SMR3B, SMYD3, SNAI1, SNAP29, SNCA, SOAT1, SOCS1, SOCS2, SOCS3, SORBS1, SOX11, SOX7, SP1, SP110, SP2, SPARCL1, SPATA1, SPATA2, SPEN, SPG7, SPHK1, SPIN1, SPINK1,
SPINT1, SPP1, SQSTM1, SRA1, SRC, SREBF1, SRGN, SRPK1, SRPK2, SRSF3, SRSF4, SRY, SSB, SSRP1, ST14, STAM, STAT1, STAT3, STAT4, STEAP4, STING1, STK11, STMN1, STON1, STON1-GTF2A1L,
SUB1, SUV39H1, SUZ12, SWT1, SYK, SYT1, TAC4, TACR3, TANK, TAP1, TAP2, TARDBP, TAT, TBC1D9, TBK1, TBP, TBX1, TBX21, TCEAL1, TCF19, TCF3, TDG, TDP2, TENM3, TENT4A,
TENT4B, TEP1, TERF1, TERT, TET2, TFPI, TFRC, TGFA, TGFB1, TGFB3, TGFBI, TGFBR3, THBS1, THPO, THRA, TIA1, TIAM1, TICAM1, TICAM2, TIMP1, TIMP2, TINCR, TIPE2, TKT, TKTL1,
TLR1, TLR2, TLR3, TLR4, TLR5, TLR7, TLR8, TLR9, TM6SF2, TMBIM6, TMED2, TMED5, TMED7, TMED7-TICAM2, TMPRSS11D, TNF, TNFAIP1, TNFAIP3, TNFRSF10B, TNFRSF12A, TNFRSF1A, TNFRSF1B, TNFRSF4, TNFRSF6B, TNFRSF9,
TNFSF10, TNFSF13B, TNFSF14, TNFSF4, TNFSF9, TNIP1, TNNI3, TOP2A, TP53, TP53BP2, TPP2, TPPP, TPPP2, TRAF6, TRAP1, TRAPPC1, TREML2, TRIM13, TRIM21, TRIM22, TRIM25, TRIM31, TRIM5, TRIM52, TRIM69,
TRIM7, TSC1, TSC2, TSPAN31, TUFM, TUSC2, TXN, UAP1, UBD, UBE2I, UBE2L3, UBE2Q1, UBE2S, UCP1, UGT1A1, UGT1A6, UGT1A7, UGT2B28, UHRF2, UNG, UQCRFS1, UQCRH, URGCP, URI1, USE1,
USO1, USP15, USP18, USP22, UTS2, UTS2R, VANGL2, VARS2, VBP1, VCAN, VCP, VCX, VDR, VEGFA, VHLL, VIM, VIPR1, VPS53, VSIG4, VTCN1, VTN, VWCE, VWF, WDHD1, WNK1,
WNT1, WNT5A, WTAP, XBP1, XIAP, XPO1, XPO4, XPR1, XRCC1, XRCC3, XRCC4, XRCC5, XYLT2, YDJC, YY1, ZAP70, ZBTB11, ZC3HAV1, ZCCHC14, ZEB2, ZFP36, ZHX2, ZMYM2, ZNF197, ZNF382,
ZNF479, ZNRD2
